Organism: Homo sapiens
Source: Harmonizome dataset DISEASES Text-mining Gene-Disease Association Evidence Scores 2025
Set type: disease
Association: gene-disease associations from automated text-mining of biomedical literature
Measurement: association by text-mining

Genes (199):
MYCN, PHOX2B, SYP, ENO2, NF1, VIP, RET, CHGA, NTRK1, SDHD, SOX10, TMEM127, SDHB, POMC, ALK, PNMT, SST, PHOX2A, SDHAF2, TH, PTEN, CD34, SDHA, MEN1, MAX,
KIT, NCAM1, DBH, NF2, NTRK2, NGFR, ATRX, SDHC, CALB2, TP53, NGF, KIF1B, PPY, ANO1, RBFOX3, NPY, GFAP, BMPR1A, MYC, CD99, GAST, MYOG, REN, HAND2, HRAS,
CEACAM5, GDNF, LIN28B, EPAS1, NTRK3, AKT1, TERT, SLC6A2, GHRH, NBL1, CD99L2, BARD1, MXD1, BRAF, ASCL1, GRP, UCHL1, MTOR, NFIC, RASSF1, PIK3CA, SMARCB1, KLLN, MUTYH, PRL,
CHGB, LMO1, CNTN5, MDM2, CASP8, AFP, GATA3, CASR, CD177, HSD17B12, SCG2, PXDNL, PXDN, GALR1, GALP, EGLN1, BDNF, CDKN2A, GALR3, PIK3CB, MYCL, EGLN3, PIK3CG, PIK3CD, GFRA1,
NRAS, BCL2, CDK4, SSTR2, PTH, TGFBR3L, PRKAR1A, EWSR1, CASZ1, EGFL8, NRTN, TFAP2B, B3GAT1, SCG5, CCND1, GAPDH, CLDN1, IGF1, HOXC9, NEU2, ARTN, GRPR, SMAD4, CLDN7, SLC2A1,
ACTB, PAX3, GALR2, EDN3, FAM163A, SCG3, CDKN1B, PSPN, MYOD1, NTF3, TUBB3, NES, FOXD3, PECAM1, CTNNB1, NAA16, HIF1A, TCHP, CD44, GAL, GAP43, DPYSL5, ZNF83, CRH, DKK3,
NTS, EMP3, GCG, SLC18A1, ISL1, SSTR1, PMS2, STK11, SCT, MSH6, NEFL, CSDE1, CHEK2, EGFR, PRRX1, AURKA, AVP, MDH2, SSTR3, BIRC5, MSH2, VHL, SRY, CLEC12B, POLD1,
INSM1, OLIG2, PDGFRA, RAI1, NUTM2D, RASSF5, IGF2, NTF4, INA, SLA, CDC42EP5, S100B, ANKRD23, ELAVL3, NKX2-1, EGF, MAPK3, NEFM, EDNRB, KRAS, FH, ADCYAP1, GREM1, PTPN11

Set: Ganglioneuroma
